Organism: Macaca mulatta
Source: Gene Ontology annotations
Aspect: molecular function
Evidence codes: IBA biological aspect of ancestor; IEA electronic annotation

Genes annotated directly (4):
- S100A6: enables, IBA; IEA
- S100A11: enables, IBA
- S100B: enables, IBA; IEA
- A0A1D5R8D2: enables, IBA; IEA

Genes annotated directly: enables, IEA (11):
A0A5F7ZC55 AGER AHNAK ANXA11 ANXA2 ATP2A2 CACYBP EZR FGF1 IQGAP1 KCNK3

GO term: S100 protein binding
Binding to a S100 protein. S100 is a small calcium and zinc binding protein produced in astrocytes that is implicated in Alzheimer's disease, Down Syndrome and ALS.
Identifier: GO:0044548
Synonyms: S100 binding
Parent terms: is a protein binding
